Danon disease
Homo sapiens, DISEASES (Jensen lab), knowledge channel; confidence from 1 to 5

A lysosomal storage disease that is characterized by cardiomyopathy, skeletal myopathy and intellectual disability and has material basis in mutations in the LAMP2 gene.

Identifier: DOID:0050437
Synonyms: Antopol disease; glycogen storage cardiomyopathies; glycogen storage cardiomyopathy; glycogen storage disease IIB; Glycogen Storage Disease Limited to the Heart; glycogen storage disease type 2B
Parent terms: is a cardiomyopathy; is a X-linked dominant disease; is a glycogen storage disease; is a lysosomal storage disease; is a X-Linked Intellectual Developmental Disorders

Genes annotated directly (1):
- LAMP2 (lysosome associated membrane protein 2): confidence 5, MedlinePlus
